positive regulation of DNA metabolic process
Rattus norvegicus, Gene Ontology annotations

Any process that activates or increases the frequency, rate or extent of the chemical reactions and pathways involving DNA.

Identifier: GO:0051054
Synonyms: positive regulation of DNA metabolism; up regulation of DNA metabolic process; up-regulation of DNA metabolic process; upregulation of DNA metabolic process
Parent terms: is a positive regulation of macromolecule metabolic process; is a regulation of DNA metabolic process
Regulates: positively regulates DNA metabolic process
Child terms with annotated genes: positive regulation of telomere maintenance (70); positive regulation of DNA repair (124); positive regulation of DNA replication (48); positive regulation of DNA recombination (79); positive regulation of DNA strand elongation (1); positive regulation of strand invasion (1); positive regulation of mitochondrial DNA metabolic process (3); positive regulation of meiotic DNA double-strand break formation (1); positive regulation of DNA catabolic process (8); positive regulation of DNA biosynthetic process (51)
Aspect: biological process
Evidence codes: IDA direct assay; IEA electronic annotation; IMP mutant phenotype

Genes annotated directly (11):
- Anxa3 (annexin A3): involved in, IMP PMID:15744063
- Atad5 (ATPase family, AAA domain containing 5): involved in, IEA
- Hmgb2 (high mobility group box 2): involved in, IMP PMID:8432381
- Hmgb2l1 (high mobility group box 2-like 1): involved in, IMP PMID:8432381
- Hmgb2l2 (high mobility group box 2 like 2): involved in, IMP PMID:8432381
- Igf1r (insulin-like growth factor 1 receptor): involved in, IMP PMID:19507001
- Ino80 (INO80 complex ATPase subunit): involved in, IEA
- Npm1 (nucleophosmin 1): involved in, IDA PMID:11481036
- Npm2 (nucleophosmin/nucleoplasmin 2): involved in, IDA PMID:11481036
- Oga (O-GlcNAcase): involved in, IMP PMID:19139380
- Pfn1 (profilin 1): involved in, IDA PMID:10966486

Further genes annotated to more specific terms (270):
Abraxas1, Actb, Actl6a, Actr2, Actr5, Actr8, Ager, Ankrd31, Ankrd66, Apbb1, Arid2, Arrb2, Atf1, Atm, Atr, Atrx, Aurkb, Babam1, Babam2, Bax, Baz1a, Blm, Brca1, Brcc3, Brcc3dc,
Brd8, Brpf3, C3ar1, Cacybp, Camk2d, Casp3, Cbx8, Ccdc117, Ccna2, Cct2, Cct3, Cct4, Cct5, Cct6a, Cct7, Cct8, Cd28, Cd40, Cdc42, Cdc7, Cdk1, Cdk2, Cdt1, Cebpg, Chtf8,
Clcf1, Crebbp, Crhr2, Cst3, Ctc1, Ctnnb1, Cyp1b1, Cyren, Dbf4, Ddx11, Ddx39b, Dhx36, Dhx9, Dkc1, Dmap1, Dyrk1a, E2f7, E2f8, Egf, Egfr, Endog, Ep400, Epc1, Epc2, Ercc1,
Ercc6, Ercc8, Ereg, Exosc3, Exosc6, Eya1, Eya2, Eya3, Faf1, Fam168a, Fancb, Fbxo4, Fgf10, Fgf2, Fgfr1, Fgfr4, Fh, Fmn2, Foxm1, Fus, Gata5, Gch1, Gfer, Gli1, Gli2,
Gnl3, Gsk3b, Hdac10, Hdgfl2, Helq, Hgf, Hmces, Hmgb1, Hnrnpa1, Hnrnpa2b1, Hnrnpd, Hras, Hsf1, Htr2a, Ifng, Igfbp3, Il2, Il4, Il6, Ing3, Ino80b, Ino80c, Ino80d, Ins2, Jun,
Kat5, Kat7, Kctd13, Kdm4d, Khdc3, Klf4, Kmt5b, Kmt5c, Mad2l2, Map2k4, Map2k7, Map3k4, Mapk1, Mapk15, Mapk3, Mapk8, Mapkapk5, Mas1, Mbtd1, Mcrs1, Meaf6, Met, Mgmt, Mlh1, Morf4l1,
Morf4l2, Mre11, Mrgbp, Mrnip, Msh2, Mtnap1, Myc, Nabp2, Naf1, Nbn, Nek2, Nek7, Nfatc1, Nfrkb, Nox4, Npas2, Nsd2, Nvl, Ooep, Pagr1, Pak3, Parg, Parn, Parp1, Parp3,
Paxip1, Pcna, Pdgfb, Pdgfrb, Peli1, Pias4, Pkib, Pml, Pms2, Pnkp, Pot1, Ppp1r10, Prdm9, Prkcd, Prkcg, Prkcq, Prkd2, Prkdc, Prmt1, Ptger2, Ptger4, Ptges3, Ptk2b, Ptprc, Rac1,
Rad50, Rad51ap1, Rfc2, Rif1, Rnf126, Rnf168, Rnf8, Rps3, Rps3l1, Rtel1, Ruvbl1, Ruvbl2, Setmar, Shld1, Shld2, Shld3, Sirt1, Sirt6, Skp2, Slf1, Slf2, Slx1b, Slx4, Smarca5, Smchd1,
Smoc2, Spidr, Spire1, Spire2, Ssbp1, Stat6, Stn1, Tbx21, Tcp1, Terc, Terf2, Tfpt, Tfrc, Tgfb1, Tigar, Timeless, Tmem161a, Tnf, Tnfaip1, Tnfsf13, Tnfsf4, Tnks, Tnks2, Top2b, Tp53bp1,
Trim28, Trrap, Ube2b, Ube2n, Ube2v2, Uchl3, Uchl5, Ucn, Uimc1, Vegfa, Vps72, Was, Wdr48, Whr1, Wiz, Wrap53, Wrn, Yeats4, Yy1, Zcwpw1
